Organism: Caenorhabditis elegans
Source: WormBase anatomy annotations

Genes expressed here (5):
- myrf-2 (Myelin regulatory factor homolog 2, N-terminal): WBPaper00040986 | enriched, WBPaper00061340
- ceh-32 (Homeobox protein ceh-32): WBPaper00040986 | enriched, WBPaper00061340
- elt-6 (Transcription factor elt-6): WBPaper00004833
- egl-18 (Putative transcription factor egl-18): WBPaper00004833
- hcp-3 (Histone H3-like centromeric protein hcp-3): uncertain, WBPaper00005281

Genes expressed here: WBPaper00040986 (5):
eef-1A.1 nhr-23 dsl-1 ceh-41 cdc-5L

Genes expressed here: enriched, WBPaper00061340 (297):
F44E5.5, Y71F9AL.6, pph-6, kvs-2, spdl-1, fbxc-52, gcna-1, F45D11.5, Y37A1A.4, fbxb-65, W04A8.1, fbxb-16, ani-1, ins-3, vav-1, Y41D4A.3, gid-1, taf-11.1, F22E5.20, hrpa-1, F02D8.4, fbxb-102, knl-2, ekl-4, Y92H12A.5,
gadr-6, spd-1, T04D1.2, usp-5, arp-6, unc-84, C08F1.10, mdt-30, ceh-37, his-40, bra-2, B0432.10, nssp-81, Y106G6H.16, swsn-4, fbxc-36, sld-5, Y67D8C.9, T05H4.11, tads-1, cav-1, K07A1.15, acs-4, tam-1, Y94H6A.3,
EEED8.15, cdt-1, cyn-16, C41H7.2, bra-1, pab-2, cyb-3, sto-1, gfi-3, Y87G2A.18, cdk-1, mdt-18, swsn-2.2, toe-2, hpl-1, C39D10.5, klp-19, C40A11.3, arrd-1, lnp-1, M163.8, apm-3, teg-1, cpf-1, unc-101,
Y54F10BM.9, Y82E9BR.17, atz-1, prcc-1, hda-2, sas-5, Y75B8A.18, hil-2, dpff-1, pri-2, F10D11.2, ttx-1, skr-19, phf-10, bed-1, cir-1, flh-1, his-3, sys-1, unc-33, fbxb-45, sptf-1, T16A1.10, Y57G7A.2, citk-1,
K02B12.2, inx-2, nsun-4, inx-3, igcm-1, T27A1.2, hpl-2, lat-1, F54E7.9, C01G10.10, C07D10.5, rnp-3, Y37E3.30, aipr-1, wrm-1, skr-20, F36H5.13, T27A1.3, C50F4.6, Y69A2AR.28, F53H1.4, T28B8.1, T04H1.5, duxl-1, hmg-1.2,
atg-4.1, fbxc-53, ced-8, sna-1, Y54F10AM.8, his-9, his-24, rba-1, haf-6, ltah-1.2, C29F7.3, lron-11, fbxb-56, smrc-1, smcl-1, bub-1, Y17G9B.2, pcmd-1, F29G9.1, Y17G9B.11, knl-1, K01A6.5, Y54F10AM.6, wapl-1, C24F3.2,
fbxb-15, lim-7, smu-2, gphr-2, Y73F8A.13, F39F10.3, swsn-1, algn-6, K04G7.1, C49F5.6, suf-1, adah-1, cmt-1, orc-5, fbxa-27, blos-7, fbxb-66, Y55F3C.10, plk-1, slcr-46.3, afd-1, F15A4.2, div-1, skr-21, F44F1.4,
Y45G5AM.7, F38B6.6, cec-5, W08E3.4, mls-2, bmk-1, cpsf-2, lin-56, npr-1, Y47D3A.1, C35E7.5, T01D3.3, clec-266, gmn-1, fbxb-100, magi-1, F26F4.5, rol-8, R05D3.8, fbxb-8, F26F4.8, F45C12.17, F59E12.1, F56H1.3, cyk-4,
mob-2, his-1, pmk-1, ins-2, C43D7.8, ctf-18, mdss-1, npp-16, fbxb-37, T07F10.5, ztf-11, fbxb-40, his-72, cyb-1, algn-10, pcaf-1, gtf-2H1, rnr-2, fbxb-70, spd-5, rsa-1, T02E9.5, T25E12.6, clec-12, F23B12.4,
fbxb-18, smc-4, Y82E9BR.1, capg-2, C08F1.6, F10E9.5, spig-12, ZK1248.19, hsr-9, swsn-9, rsa-2, sir-2.4, tir-1, T28C6.10, F27C1.4, C01A2.1, mcm-7, Y46G5A.8, F55C9.14, lido-7, dhhc-6, fbxb-19, F09G2.8, kbp-2, mom-5,
M03C11.3, prp-38, ztf-18, F37A4.2, hmg-1.1, pxd-1, R166.3, lsy-2, Y82E9BL.18, F28H1.1, Y46G5A.7, C06B8.7, zyg-1, Y27F2A.8, hst-2, mis-12, citk-2, F44F1.6, his-18, hil-3, F10E9.7, fbxc-40, F34D6.1, col-111, gtbp-1,
fat-4, sgo-1, brd-1, ndc-80, fbxb-10, ZK262.4, Y71F9AL.7, npr-28, C24H12.1, W10D9.1, R04A9.7, C06E1.1, taf-6.1, Y75B8A.44, C09G4.4, aph-2, del-4, hlh-3, Y51H7C.15, sir-2.1, H28G03.2, bath-33

Structure: ABalpppapa
embryonic cell
Identifier: WBbt:0005930
Parent terms: is a embryonic cell
